GO term: regulation of lipoprotein metabolic process
Species: Bos taurus
Database: Gene Ontology annotations
Description: Any process that modulates the frequency, rate or extent of the chemical reactions and pathways involving lipoproteins, any conjugated, water-soluble protein in which the nonprotein group consists of a lipid or lipids.
Identifier: GO:0050746
Synonyms: regulation of lipoprotein metabolism
Parent terms: is a regulation of protein metabolic process
Regulates: regulates lipoprotein metabolic process
Child terms with annotated genes: regulation of lipoprotein oxidation (1); negative regulation of lipoprotein metabolic process (1); regulation of protein lipidation (1)
Aspect: biological process
Evidence codes: IBA biological aspect of ancestor; IEA electronic annotation

Genes annotated directly (1):
- ANGPTL8 (angiopoietin like 8): involved in, IBA; IEA

Further genes annotated to more specific terms (2):
- APOD (apolipoprotein D)
- RABL3 (RAB, member of RAS oncogene family like 3)
